UGUCUGC
Homo sapiens, miEAA, miRBase Seed family mature

microRNAs (2):
hsa-miR-632, hsa-miR-4288
